# SUMO activating enzyme complex

Organism: Xenopus laevis
Source: Gene Ontology annotations
Aspect: cellular component
Evidence codes: IEA electronic annotation; ISS sequence or structural similarity

A conserved heterodimeric complex with SUMO activating enzyme activity.

Genes annotated directly (3):
- uba2.L (ubiquitin like modifier activating enzyme 2 L homeolog): part of, ISS; IEA
- uba2.S (ubiquitin like modifier activating enzyme 2 S homeolog): part of, IEA
- sae1.L (SUMO1 activating enzyme subunit 1 L homeolog): part of, ISS

Identifier: GO:0031510
Synonyms: SAE; SUMO E1 activator enzyme complex
Parent terms: is a nuclear protein-containing complex; is a catalytic complex
